thiamine binding
Nakaseomyces glabratus CBS 138, Gene Ontology annotations

Binding to thiamine (vitamin B1), a water soluble vitamin present in fresh vegetables and meats, especially liver.

Identifier: GO:0030975
Synonyms: thiamin binding; vitamin B1 binding
Parent terms: is a vitamin binding; is a cation binding; is a alcohol binding; is a heterocyclic compound binding; is a sulfur compound binding
Aspect: molecular function
Evidence codes: IEA electronic annotation

Genes annotated directly (1):
- CAGL0I07117g: enables, IEA
